ZNF366 (zinc finger protein 366)
Homo sapiens, ChEA3, GTEx co-expression library

Content: the 300 genes whose expression follows the factor's most closely across GTEx samples

Co-expressed genes (300):
DIPK2B, MMRN2, TIE1, VWF, ADGRL4, ARHGEF15, CYYR1, AVPR2, USHBP1, NOTCH4, ADCY4, CLEC14A, MYCT1, FAM124B, CDH5, AFAP1L1, S1PR1, SPAAR, FAM241A, CD36, HSPA12B, CD300LG, HID1-AS1, FGD5, ROBO4,
TEK, EBF3, BTNL9, PDGFB, ADGRF5, SEMA3G, ECSCR, F8, ANO2, MEOX1, PALMD, KANK3, PTPRB, DLL4, SHE, FZD4, GNG11, PKN3, EGFL7, APOL3, LRRC8C, PTPRM, CD93, GARRE1, ARHGAP31,
LINC02237, GIMAP8, RAMP2, LDB2, CD34, PPARG, EMCN, LHX6, TMEM255B, FLT1, AQP7, STARD8, BMP6, CAVIN2, SOX18, GIMAP6, TM4SF18, CYGB, GIMAP7, RAPGEF3, GJA4, FAM162B, ZNF792, ARAP3, MFAP3,
LINC02185, KDR, HIPK3, ESAM, GPR146, ABLIM3, SHROOM4, MOCS1, KCTD12, SOX17, TMEM273, SPRY1, TGFBR2, APOLD1, ST6GALNAC3, LPL, IL3RA, TIMP4, FAM110D, RNF125, PLXND1, BCL6B, PEAR1, TNS2, RBP7,
RASIP1, FRMD3, PNPLA2, NRP1, LIFR, RAMP2-AS1, INHBB, NOSTRIN, TMEM88, NEURL1B, UVRAG, WNT11, GIMAP5, CLDN5, PCAT19, ERG, FABP4, GPR4, ACACB, ANGPTL2, TIMP3, STEAP4, ARHGAP29, RAMP3, HTR1F,
PZP2P, LINC01140, LIPE-AS1, TMEM204, SCARF1, PLEKHG1, RHOQ, MRTFB, ICAM2, TRARG1, GIMAP1, PLIN4, CAV2, SLC66A1LP, THSD1, AGTR1, NEDD9, CLIC2, RBMS2, GPD1, EBF2, PIK3R3, KBTBD2, PRXL2C, PLIN1,
C1QTNF9, ADH1B, LVRN, VAMP5, GHR, LINC01537, ABCC9, CIDEC, TCF15, CPNE8, ITGA7, LIPE, AIFM2, PKD1L1, CLEC1A, COX4I2, GIMAP4, PCDH12, SELP, CEP68, EBF1, TCF4, VKORC1L1, EGFLAM, STOM,
EIF4EBP2, C19orf12, CALCOCO2, KLF7, NR1H3, LRRC32, ELMOD3, KCNJ8, LINC01929, CFD, SLC19A3, ETS1, REM1, TINAGL1, DOCK6, COL4A1, KIF26A, ARHGEF6, GSC, RHOJ, GSN, RDH5, ABCA9, SH2D3C, FLI1,
TACR1, STAT5A, MEOX2, ENG, C14orf180, ELK3, LINC02202, ANGPT2, ADPRH, GFRAL, NES, EPB41L4A, ITIH5, GALNT15, PML, ACVRL1, COL15A1, RPGR, LCN6, FLT4, LHFPL6, HEBP2, PTPN12, VEGFB, ITGB1BP1,
NHERF2, FAM89A, ADAMTS15, ADIPOQ, GABPA, SH3GLB1, TMEM132C, SRPX2, ROCK2, NFIB, TSPAN4, PPP1R1A, TMEM44, SRPX, SIK2, ADIPOQ-AS1, CALCRL, LINC01697, MYMX, ANGPT4, RHNO1, LGALS12, TCF7L1, DLC1, DOCK11,
PRKAR2B, RAI2, SLC7A6, SLFN11, NXNL1, ANKRD29, TNMD, BNIP2, ACKR1, LINC00989, SASH1, CARD8, PEX19, PIK3CA, MYO1C, MTARC1, DUSP6, TAL1, CFLAR, MDFIC, CIDEA, ANO6, ABCA6, FGF12-AS2, GYG2,
CBLB, PHLDB1, SPRY2, NUAK1, RIPOR3, C1QTNF5, SLCO4A1, ACER2, EHD2, TAMALIN, NMT2, SWAP70, GPAT2, CALHM2, TSPAN14, RBMS3, JAK1, CCDC85A, TACC1, SIPA1L1, SNRK, SH2B3, EDNRB, FGF10, TGFBR3
